# Vibrio cholerae infection

Organism: Homo sapiens
Source: miEAA, miRPathDB KEGG mature

microRNAs (15):
hsa-let-7b-5p, hsa-let-7c-5p, hsa-miR-1-3p, hsa-miR-1268a, hsa-miR-1268b, hsa-miR-19a-3p, hsa-miR-203a-3p, hsa-miR-203a-5p, hsa-miR-3158-5p, hsa-miR-3177-3p, hsa-miR-33b-5p, hsa-miR-34c-5p, hsa-miR-425-3p, hsa-miR-6740-5p, hsa-miR-6821-5p
